Organism: Drosophila melanogaster
Source: Alliance of Genome Resources disease annotations
Evidence codes: IEA electronic annotation

Associated genes (4):
- Nuak (Nuak family kinase): implicated via orthology, IEA based on NUAK2 (Hsa)
- CG14882 (uncharacterized protein): implicated via orthology, IEA based on MTRR (Hsa)
- CG5708 (uncharacterized protein): implicated via orthology, IEA based on Lmo4 (Mmu)
- dikar (dikar): implicated via orthology, IEA based on Cecr2 (Mmu)

Further genes annotated to more specific terms (5):
CG13248, CG5535, CG7255, HisT, slif

Disease: anencephaly
A congenital nervous system abnormality characterized by failure of the anterior neuropore to close resulting in partial or complete absence of the cranial vault accompanied by absence of overlying tissues, including the brain and cerebral hemispheres, skull and scalp.
Identifier: DOID:0060668
Synonyms: anencephalia; anencephalias; anencephalus; ANPH; aprosencephalies; Aprosencephaly
Parent terms: is a neural tube defect; is a congenital nervous system abnormality; is a Abnormalities, Severe Teratoid
Child terms with annotated genes: hydranencephaly (5)
